insulin-like growth factor receptor signaling pathway
Homo sapiens, miEAA, miRPathDB GO Biological process mature

microRNAs (24):
hsa-miR-105-5p hsa-miR-126-3p hsa-miR-1277-5p hsa-miR-133b hsa-miR-140-5p hsa-miR-143-3p hsa-miR-145-5p hsa-miR-148a-3p hsa-miR-152-3p hsa-miR-185-5p hsa-miR-190a-3p hsa-miR-206 hsa-miR-223-5p hsa-miR-29a-3p hsa-miR-342-3p hsa-miR-34a-5p hsa-miR-377-3p hsa-miR-378b hsa-miR-488-5p hsa-miR-5003-5p hsa-miR-5011-5p hsa-miR-625-3p hsa-miR-6740-5p hsa-miR-8485
